# GO0071902 positive regulation of protein serine threonine kinase activity

Organism: Rattus norvegicus
Source: miEAA, miRWalk GO mature

microRNAs (3):
rno-miR-1-3p, rno-miR-206-3p, rno-miR-320-3p
